Organism: Drosophila melanogaster
Source: Alliance of Genome Resources curated wild-type expression

Genes expressed here (14):
- Delta (delta): (prepupal stage P1, immunohistochemistry) PMID:19324031; (prepupal stage P4, immunohistochemistry) PMID:19324031; 3 more
- Ser (Serrate): (late third instar larval stage, immunohistochemistry) PMID:11714676
- btd (buttonhead): (prepupal stage, in situ reporter) PMID:27578786
- rn (rotund): (early third instar larval stage, in situ reporter) PMID:22252495; (late third instar larval stage, in situ reporter) PMID:22079694
- bab2 (bric a brac 2): (prepupal stage P3, immunohistochemistry) PMID:19324031; (prepupal stage P1, immunohistochemistry) PMID:19324031; 3 more
- bib (big brain): (prepupal stage P1, in situ reporter) PMID:19324031; (third instar larval stage, in situ reporter) PMID:19324031; 3 more
- disco (disconnected): (third instar larval stage, in situ reporter) PMID:19756755
- Toll-7 (Toll-7): (wandering third instar larval stage, RNA in situ) PMID:21158756
- klu (klumpfuss): (third instar larval stage, in situ reporter) PMID:9272953
- Sp1 (Sp1): (prepupal stage, immunohistochemistry) PMID:27578786
- dac (dachshund): (prepupal stage P3, immunohistochemistry) PMID:19324031; (prepupal stage P1, immunohistochemistry) PMID:19324031; 5 more
- Dll (Distal-less): (third instar larval stage, immunohistochemistry) PMID:19756755
- bab1 (bric a brac 1): (prepupal stage, in situ reporter) PMID:12324949; (third instar larval stage L2, in situ reporter) PMID:12324949; 2 more
- TfAP-2 (Transcription factor AP-2): (prepupal stage P4, immunohistochemistry) PMID:19324031; (prepupal stage P2, immunohistochemistry) PMID:19324031; 3 more

Structure: presumptive tarsal segment 2
Region of the ventral thoracic disc that will develop into the second tarsal segment.
Identifier: FBbt:00046016
Parent terms: is a anlage; part of leg disc
